# KAT5

Organism: Homo sapiens
Source: Harmonizome dataset Hub Proteins Protein-Protein Interactions
Set type: hub protein
Association: protein-hub protein associations from aggregated protein-protein interaction data
Measurement: association by data aggregation

K(lysine) acetyltransferase 5. The protein encoded by this gene belongs to the MYST family of histone acetyl transferases (HATs) and was originally isolated as an HIV-1 TAT-interactive protein. HATs play important roles in regulating chromatin remodeling, transcription and other nuclear processes by acetylating histone and nonhistone proteins. This protein is a histone acetylase that has a role in DNA repair and apoptosis and is thought to play an important role in signal transduction. Alternative splicing of this gene results in multiple transcript variants. [provided by RefSeq, Jul 2008] (NCBI Entrez Gene Database, 10524)

Genes (124):
- ACTB (actin beta)
- ACTG1 (actin gamma 1)
- ACTG2 (actin gamma 2, smooth muscle)
- ACTL6A (actin like 6A)
- ALOX12 (arachidonate 12-lipoxygenase, 12S type)
- ANTKMT (adenine nucleotide translocase lysine methyltransferase)
- APBB1 (amyloid beta precursor protein binding family B member 1)
- APP (amyloid beta precursor protein)
- AR (androgen receptor)
- ARIH2 (ariadne RBR E3 ubiquitin protein ligase 2)
- ATM (ATM serine/threonine kinase)
- ATXN1 (ataxin 1)
- BARD1 (BRCA1 associated RING domain 1)
- BCL3 (BCL3 transcription coactivator)
- BMI1 (BMI1 proto-oncogene, polycomb ring finger)
- BRD8 (bromodomain containing 8)
- C1orf174 (chromosome 1 open reading frame 174)
- CBX8 (chromobox 8)
- CCDC106 (coiled-coil domain containing 106)
- CCNB1 (cyclin B1)
- CCT7 (chaperonin containing TCP1 subunit 7)
- CDC42 (cell division cycle 42)
- CDK1 (cyclin dependent kinase 1)
- CDK5RAP2 (CDK5 regulatory subunit associated protein 2)
- CDKN2A (cyclin dependent kinase inhibitor 2A)
- CEP126 (centrosomal protein 126)
- CIAPIN1 (cytokine induced apoptosis inhibitor 1)
- COXFA4L2 (cytochrome c oxidase hypoxia associated subunit FA4L2)
- CREB1 (cAMP responsive element binding protein 1)
- CREBBP (CREB binding lysine acetyltransferase)
- CRELD1 (CRELD disulfide isomerase 1)
- CSTF2 (cleavage stimulation factor subunit 2)
- DLEU1 (deleted in lymphocytic leukemia 1)
- DMAP1 (DNA methyltransferase 1 associated protein 1)
- E2F1 (E2F transcription factor 1)
- EDNRA (endothelin receptor type A)
- EFNA1 (ephrin A1)
- EP300 (EP300 lysine acetyltransferase)
- EP400 (E1A binding protein p400)
- EPC1 (enhancer of polycomb 1)
- EPC2 (enhancer of polycomb 2)
- ESR1 (estrogen receptor 1)
- ETV6 (ETS variant transcription factor 6)
- FAM135B (family with sequence similarity 135 member B)
- FANCD2 (FA complementation group D2)
- FOXP3 (forkhead box P3)
- GADD45G (growth arrest and DNA damage inducible gamma)
- GAPDH (glyceraldehyde-3-phosphate dehydrogenase)
- GEMIN7 (gem nuclear organelle associated protein 7)
- GET4 (guided entry of tail-anchored proteins factor 4)
- GSK3B (glycogen synthase kinase 3 beta)
- GSTO1 (glutathione S-transferase omega 1)
- H2AC20 (H2A clustered histone 20)
- H2AX (H2A.X variant histone)
- H3-3B (H3.3 histone B)
- H4C1 (H4 clustered histone 1)
- H4C14 (H4 clustered histone 14)
- HABP4 (hyaluronan binding protein 4)
- HAP1 (huntingtin associated protein 1)
- HDAC1 (histone deacetylase 1)
- HDAC7 (histone deacetylase 7)
- HDGF (heparin binding growth factor)
- HNRNPH3 (heterogeneous nuclear ribonucleoprotein H3)
- IK (IK cytokine)
- IL9R (interleukin 9 receptor)
- ING3 (inhibitor of growth family member 3)
- JADE1 (jade family PHD finger 1)
- KAT5 (lysine acetyltransferase 5)
- KLF4 (KLF transcription factor 4)
- LDHA (lactate dehydrogenase A)
- LMNA (lamin A/C)
- LRIF1 (ligand dependent nuclear receptor interacting factor 1)
- LRP1 (LDL receptor related protein 1)
- MAD2L1BP (MAD2L1 binding protein)
- MAPK9 (mitogen-activated protein kinase 9)
- MAX (MYC associated transcriptional regulator X)
- MDM2 (MDM2 proto-oncogene)
- MEAF6 (MYST/Esa1 associated factor 6)
- MORF4L1 (mortality factor 4 like 1)
- MORF4L2 (mortality factor 4 like 2)
- MRGBP (MRG domain binding protein)
- MYC (MYC proto-oncogene, bHLH transcription factor)
- NAP1L5 (nucleosome assembly protein 1 like 5)
- NDUFV2 (NADH:ubiquinone oxidoreductase core subunit V2)
- NFKB1 (nuclear factor kappa B subunit 1)
- NMI (N-myc and STAT interactor)
- NR1D2 (nuclear receptor subfamily 1 group D member 2)
- OGFOD2 (2-oxoglutarate and iron dependent oxygenase domain containing 2)
- PDCD5 (programmed cell death 5)
- PITX2 (paired like homeodomain 2)
- PLA2G4A (phospholipase A2 group IVA)
- PLEKHA4 (pleckstrin homology domain containing A4)
- PML (PML nuclear body scaffold)
- POLE2 (DNA polymerase epsilon 2, accessory subunit)
- POLR3F (RNA polymerase III subunit F)
- PPARG (peroxisome proliferator activated receptor gamma)
- PRKDC (protein kinase, DNA-activated, catalytic subunit)
- PTPN4 (protein tyrosine phosphatase non-receptor type 4)
- PTPRS (protein tyrosine phosphatase receptor type S)
- RCHY1 (ring finger and CHY zinc finger domain containing 1)
- RFLNB (refilin B)
- RGL2 (ral guanine nucleotide dissociation stimulator like 2)
- RIOX1 (ribosomal oxygenase 1)
- RUVBL1 (RuvB like AAA ATPase 1)
- RUVBL2 (RuvB like AAA ATPase 2)
- SAT1 (spermidine/spermine N1-acetyltransferase 1)
- SCFD1 (sec1 family domain containing 1)
- SIRT1 (sirtuin 1)
- SNAPIN (SNAP associated protein)
- SNRPD2 (small nuclear ribonucleoprotein D2 polypeptide)
- SRF (serum response factor)
- STAT3 (signal transducer and activator of transcription 3)
- SYN1 (synapsin I)
- TBX5 (T-box transcription factor 5)
- TELO2 (telomere maintenance 2)
- TP53 (tumor protein p53)
- TRIB3 (tribbles pseudokinase 3)
- TRIM68 (tripartite motif containing 68)
- TRRAP (transformation/transcription domain associated protein)
- UHRF1 (ubiquitin like with PHD and ring finger domains 1)
- VPS72 (vacuolar protein sorting 72 homolog)
- YEATS4 (YEATS domain containing 4)
- ZEB1 (zinc finger E-box binding homeobox 1)
- ZNF24 (zinc finger protein 24)

Link: http://www.ncbi.nlm.nih.gov/gene/10524
